# TCF4-18268006-LS174T-HUMAN

Organism: Homo sapiens
Source: Harmonizome dataset ChEA Transcription Factor Binding Site Profiles
Set type: transcription factor binding site profile
Association: gene-transcription factor binding site profile associations from low-throughput or high-throughput transcription factor functional studies
Measurement: association by data aggregation

Genes (442):
ABCA12, ABCA4, ACOT11, ACOT7, ACP1, ACSL3, ACVR1C, ADGRL2, AFF3, AGPS, AGT, AIM2, AKNAD1, ALK, ALPL, ALS2, ANAPC1, ANKRD53, ARHGAP25, ARHGEF16, ARID1A, ARID4B, ARL5A, ARL6IP6, ARMC9,
ASAP2, ASB1, ASPRV1, ATIC, ATL2, ATP1A1, ATP1B1, ATP2B4, AZI2, B3GALT2, B3GNT2, BAZ2B, BCL11A, BCL9, BHLHE40, BMP10, BRDT, C1QL2, C4BPA, C4BPB, CACNA2D3, CAMSAP2, CAPN9, CARF, CASZ1,
CAVIN2, CCDC174, CCL20, CCRL2, CD46, CDC14A, CDC42EP3, CDCP1, CENPF, CHL1, CLSTN1, CMTM6, CNGA3, CNTN6, CNTNAP5, COL16A1, COL4A3, COL4A4, COL6A3, COLGALT2, CPS1, CRIM1, CRYBG2, CTDSPL, CTH,
CUL3, CYP4A11, CYRIA, CYTIP, DAB1, DDAH1, DENND1B, DESI2, DGKD, DHRS3, DHRS9, DIRC1, DISP1, DLX1, DMAP1, DNM3, DNPEP, DOCK10, DPP10, DPP4, DPT, DPYSL5, DR1, DUSP10, DYNC1I2,
DYNLT5, EDAR, EFHD1, EFNA1, EFNA4, EGLN1, EIF4E2, ELK4, ELOVL1, EML4, EN1, ENAH, EPAS1, EPHA2, EPHA4, EPHB2, ERBB4, ERRFI1, ESRRG, ETAA1, FAM117B, FAM43B, FAM89A, FANCL, FASLG,
FBXO36, FCAMR, FCRL5, FEZ2, FGD5, FGR, FLJ32955, FLJ41327, FLJ43879, FLJ46347, FOSL2, FOXJ3, FRRS1, FSHR, GAL3ST2, GALM, GALNT2, GALNT5, GBX2, GCFC2, GCG, GJB5, GJC2, GLI2, GORAB,
GPD2, GPR37L1, GPR55, GRHL3, GRM7, GTF2B, HDAC4, HDGF, HMCN1, HMGB4, HNRNPU, HOOK1, HPDL, HRH1, HS2ST1, HTR2B, HTR6, HYAL2, ICOS, ID2, IER5, IKBKE, IL17RD, IL18RAP, IL23R,
IL24, IL6R, ILDR2, INAVA, INTS7, IPO9, IRF2BP2, IRS1, ITGA6, JAGN1, JUN, KAT2B, KCNJ3, KDM4A, KIAA0040, KIF21B, KIF26B, KIF3C, KIF9, KIFAP3, KLHL29, LAMC2, LARS2, LBH, LBR,
LGALS8, LGALSL, LHX8, LHX9, LIMD1, LIN9, LINC00339, LMO4, LNPK, LOC645195, LOC646890, LOC729164, LOXL3, LRATD1, LRP8, LRRC2, LRRC3B, LRRC42, LRRFIP1, LRRN1, LRRN2, LTBP1, MAB21L3, MAGI3, MALL,
MANEAL, MAP2, MAP3K20, MAP3K21, MAP4, MAP4K3, MAST2, MBOAT2, MERTK, MGAT4A, MINDY1, MOB4, MPZL1, MRPL35, MTR, MYADML, MYCL, MYCN, MYO1B, MYO3B, MYRIP, NBL1, NCK2, NEB, NEGR1,
NEK2, NEU2, NIBAN1, NMNAT2, NOP58, NPAS2, NPHP4, NRBP1, NRP2, NT5C1B, NYAP2, OGG1, OMA1, OPTC, OR10J1, OR4F29, ORC2, OSR1, OTOS, OXSM, OXSR1, PAX7, PCBP1, PCNX2, PDC,
PDCD6IP, PFKFB2, PGAP1, PIGC, PIGR, PIGV, PIK3C2B, PIK3R3, PIP5K1A, PKN2, PKP1, PKP4, PLA2G2E, PLA2G4A, PLB1, PLEKHH2, PLPP3, PLXNA2, PMVK, PNO1, PNPT1, PNRC2, POLR1A, PPIG, PPM1B,
PPP1R7, PRDM2, PRDX6, PRKAB2, PRKCD, PRKCE, PROX1, PSEN2, PTGER3, PXDN, QRICH1, RAB5A, RAD18, RALB, RANBP2, RAPH1, RASGRP3, RBBP5, RBSN, RCSD1, REG1A, REG3A, REG3G, RERE, RETSAT,
RGPD5, RGS18, RHBDD1, RHBG, RND3, RNF103, RNF186, RNF19B, RNF2, ROCK2, RPIA, RPL37A, RPS27, RPS6KA3, RPS6KC1, RUFY4, RUMY1, S1PR1, SATB2, SCCPDH, SCG2, SCN10A, SCN7A, SCNM1, SDE2,
SEMA3F, SETD5, SFMBT1, SFN, SH2D1B, SH3BP4, SH3GLB1, SIPA1L2, SIX2, SLAMF8, SLC19A2, SLC30A10, SLC39A10, SLC40A1, SLC45A1, SLC4A3, SLC6A1, SLC6A20, SLC9A2, SMARCC1, SNRPG, SNX7, SOCS5, SOWAHC, SOX11,
SP5, SPATA46, SPDYA, SPMIP3, SPP2, SPTBN1, SRBD1, SRGAP3, SRP9, SSBP3, SSR2, ST6GALNAC3, STAT4, STRIP1, SYF2, SZRD1, TACSTD2, TAGLN2, TANC1, TCF23, TEX35, TFAP2E, TFCP2L1, TFPI, TGFBR3,
THRB, THUMPD3, TIMP4, TMEM18, TMEM78, TNR, TNS1, TOMM40L, TPO, TRAF5, TRAK1, TRAK2, TRIM54, TRPM8, TSPAN2, TTC13, TTC7A, TTLL7, TUBA4B, TXNIP, UBR4, UBXN10, UGT1A6, ULK4, UPP2,
USF1, USH2A, VPS45, VSNL1, WDR75, WNT2B, XCL1, XCR1, XIRP2, YOD1, ZBTB40, ZEB2, ZFP36L2, ZNF281, ZNF804A, ZSWIM2, ZSWIM5

Study: PMID:18268006
